GO term: glutaminyl-tRNA aminoacylation
Species: Sus scrofa
Database: Gene Ontology annotations
Description: The process of coupling glutamine to glutaminyl-tRNA, catalyzed by glutaminyl-tRNA synthetase. The glutaminyl-tRNA synthetase is a class-I synthetase. The activated amino acid is transferred to the 2'-OH group of a glutamine-accetping tRNA. The 2'-O-aminoacyl-tRNA will ultimately migrate to the 3' position via transesterification.
Identifier: GO:0006425
Parent terms: is a tRNA aminoacylation for protein translation
Aspect: biological process
Evidence codes: IEA electronic annotation

Genes annotated directly (2):
- LARS1 (leucyl-tRNA synthetase 1): involved in, IEA
- QARS1 (glutaminyl-tRNA synthetase 1): involved in, IEA
